# negative regulation of sequestering of triglyceride (GO:0010891)

Organism: Homo sapiens
Source: miEAA, GO Annotations indirect mature

microRNAs (141):
hsa-miR-1-3p hsa-miR-10b-5p hsa-miR-1233-5p hsa-miR-124-3p hsa-miR-1245a hsa-miR-1249-5p hsa-miR-129-5p hsa-miR-1305 hsa-miR-130a-3p hsa-miR-130b-3p hsa-miR-130b-5p hsa-miR-132-3p hsa-miR-138-5p hsa-miR-141-3p hsa-miR-143-3p hsa-miR-148b-3p hsa-miR-149-3p hsa-miR-149-5p hsa-miR-181b-5p hsa-miR-183-3p hsa-miR-1910-5p hsa-miR-192-5p hsa-miR-196b-5p hsa-miR-19a-3p hsa-miR-19b-3p
hsa-miR-20a-5p hsa-miR-20b-5p hsa-miR-21-5p hsa-miR-215-5p hsa-miR-218-5p hsa-miR-22-3p hsa-miR-2277-5p hsa-miR-27a-3p hsa-miR-27a-5p hsa-miR-27b-3p hsa-miR-302c-3p hsa-miR-30a-5p hsa-miR-30c-1-3p hsa-miR-30c-2-3p hsa-miR-3116 hsa-miR-32-5p hsa-miR-335-3p hsa-miR-335-5p hsa-miR-33a-5p hsa-miR-34a-5p hsa-miR-3529-5p hsa-miR-3671 hsa-miR-3689d hsa-miR-3714 hsa-miR-375-3p
hsa-miR-379-5p hsa-miR-3910 hsa-miR-3973 hsa-miR-412-3p hsa-miR-4426 hsa-miR-4451 hsa-miR-4452 hsa-miR-4473 hsa-miR-4479 hsa-miR-4536-5p hsa-miR-4647 hsa-miR-4650-3p hsa-miR-4651 hsa-miR-4662b hsa-miR-4676-5p hsa-miR-4699-5p hsa-miR-4728-5p hsa-miR-4732-5p hsa-miR-4753-3p hsa-miR-4755-3p hsa-miR-4779 hsa-miR-5006-5p hsa-miR-506-3p hsa-miR-512-3p hsa-miR-518a-5p
hsa-miR-519c-3p hsa-miR-519d-3p hsa-miR-520f-3p hsa-miR-527 hsa-miR-548a-5p hsa-miR-548ab hsa-miR-548ad-5p hsa-miR-548ae-5p hsa-miR-548ak hsa-miR-548am-5p hsa-miR-548ap-5p hsa-miR-548aq-5p hsa-miR-548ar-5p hsa-miR-548as-5p hsa-miR-548au-5p hsa-miR-548ay-5p hsa-miR-548b-5p hsa-miR-548bb-5p hsa-miR-548c-5p hsa-miR-548d-5p hsa-miR-548h-5p hsa-miR-548i hsa-miR-548j-5p hsa-miR-548l hsa-miR-548n
hsa-miR-548o-5p hsa-miR-548w hsa-miR-548y hsa-miR-552-3p hsa-miR-5582-5p hsa-miR-559 hsa-miR-5692a hsa-miR-570-3p hsa-miR-575 hsa-miR-607 hsa-miR-608 hsa-miR-6089 hsa-miR-636 hsa-miR-6508-5p hsa-miR-661 hsa-miR-6731-5p hsa-miR-6756-5p hsa-miR-6757-5p hsa-miR-6766-5p hsa-miR-6778-5p hsa-miR-6785-5p hsa-miR-6788-5p hsa-miR-6797-5p hsa-miR-6825-5p hsa-miR-6851-5p
hsa-miR-6878-5p hsa-miR-6882-3p hsa-miR-6883-5p hsa-miR-7-5p hsa-miR-7112-5p hsa-miR-744-5p hsa-miR-764 hsa-miR-7844-5p hsa-miR-8062 hsa-miR-8067 hsa-miR-8079 hsa-miR-8085 hsa-miR-9-3p hsa-miR-9-5p hsa-miR-92a-3p hsa-miR-9500
